# peroxidase inhibitor activity (GO:0036479)

Organism: Mus musculus
Source: miEAA, GO Annotations indirect mature

microRNAs (1):
mmu-miR-205-5p
